Organism: Homo sapiens
Source: Harmonizome dataset TargetScan Predicted Conserved microRNA Targets
Set type: microRNA
Association: target gene-microRNA associations predicted using conserved miRNA seed sequences
Measurement: association by computational motif search

Genes (197):
RICTOR, PAG1, POLD4, PTCHD1, SFTA3, PTP4A1, RAB10, TAX1BP1, ANP32E, FHIP2A, PHF20L1, HRNR, RRAS2, SIX3, OPCML, RPS6KB1, NR2C2, ZFP36L1, OXCT1, C7orf57, SP3, RBM12, PHKB, HDX, OR51E1,
UBE2G1, ETV3, RPS27L, APCDD1L, BCORL1, TMEM178B, POU2F1, ARGLU1, HNRNPUL2, HOXB3, LRRTM4, ADRA2B, DMRTA2, HMGN5, PRRT4, RNF141, POGLUT1, CSNK2A1, PHYHIPL, SRFBP1, DLK2, BTLA, NKIRAS2, FZD5, HMGN2,
VPS35, SLC6A15, GIPC2, NYAP2, SEPTIN2, KLF6, MPPE1, CELF2, CBX5, STXBP1, ZNRF3, UBTD1, PLAG1, PKNOX1, PHRF1, NXPE3, STARD7, TMEM41A, RBMS2, NUS1, SNAP91, ELAPOR1, MTMR7, CDC73, EIF4G2,
RBMS1, HMGN1, TIA1, ARF6, MYEOV, GAREM1, SEMA3E, ZBTB10, MID2, KDM7A, ELAPOR2, SMPD3, VAMP3, S1PR1, KIFC2, EOGT, USP34, PBRM1, TIMP2, GRIK2, FAM216B, TM4SF18, CAPN15, PCSK1, TAOK1,
CERS6, APC, TCF7L2, CANT1, RBFOX2, SMIM21, RYBP, FN1, SEC62, PCDH11Y, CCN1, PAPOLB, KCNH8, FOXF1, CPT1A, HS6ST3, RAB14, ARHGAP26, NSL1, HNRNPC, FCHSD2, ZG16, SLC7A14, BAG4, UBE2B,
PAX6, TPD52L3, VPS37A, CLASP1, FBXL20, SLC7A1, TTC28, TXLNA, AJUBA, ETNK1, PPM1A, GALNT7, STRN3, PRPF40A, TLCD4, CCDC186, LIFR, TRPM7, MCTP2, SLC24A2, ANO6, BCL2, JARID2, POLR2M, KCNQ4,
NFIA, YIPF5, EPN2, ARHGAP31, PIP4K2A, TMEM64, SLC23A2, CUX1, TNRC6C, MTURN, RCOR1, SH3TC2, CD44, RBM33, BCL2L11, ADARB2, ZC3H12C, GPR26, INSR, GABRB3, ZFHX4, DPY19L3, ZNF516, HOOK3, C1orf21,
WIPF2, RORA, ONECUT2, ZEB2, PHIP, ZNF275, BMPR2, ARFGEF3, ZBTB41, DDHD1, TET3, TNRC6B, ENAH, PLXNA2, KIF5C, ULK2, MECP2, THRB, LPP, ANTXR2, PURA, FAIM2

Set: hsa-miR-3161
Link: http://www.targetscan.org/cgi-bin/targetscan/vert_70/targetscan.cgi?mirg=hsa-miR-3161
